detection of temperature stimulus involved in sensory perception of pain
Mus musculus, Gene Ontology annotations

The series of events involved in the perception of pain in which a temperature stimulus is received and converted into a molecular signal.

Identifier: GO:0050965
Synonyms: perception of pain, detection of temperature stimulus; perception of pain, sensory detection of temperature stimulus; perception of pain, sensory transduction of temperature stimulus; sensory detection of temperature stimulus during perception of pain; sensory detection of thermal stimulus during sensory perception of pain; sensory perception of pain, sensory detection of thermal stimulus
Parent terms: is a detection of temperature stimulus involved in sensory perception; part of sensory perception of pain
Aspect: biological process
Evidence codes: IEA electronic annotation; IGI genetic interaction; IMP mutant phenotype; ISO sequence orthology

Genes annotated directly (16):
- Ano1 (anoctamin 1, calcium activated chloride channel): involved in, IGI with Trpv1 PMID:22634729; IMP PMID:22634729
- Asic3 (acid-sensing ion channel 3): acts upstream of or within, IMP PMID:12060708
- Calca (calcitonin/calcitonin-related polypeptide, alpha): acts upstream of or within, IMP (occurs in pain receptor cell) PMID:16118273
- Comt (catechol-O-methyltransferase): acts upstream of or within, IMP PMID:20561508
- Disc1 (disrupted in schizophrenia 1): acts upstream of or within, IMP PMID:20561508
- Ephb1 (Eph receptor B1): involved in, IMP PMID:19025592
- Lxn (latexin): acts upstream of or within, IMP PMID:16469302
- Mmp24 (matrix metallopeptidase 24): involved in, IMP PMID:19805319
- Nr2f6 (nuclear receptor subfamily 2, group F, member 6): acts upstream of or within, IMP PMID:15741322
- Nrg1 (neuregulin 1): acts upstream of or within, IMP PMID:20561508
- Prdm12 (PR domain containing 12): acts upstream of or within, ISO PMID:26005867
- Scn10a (sodium channel, voltage-gated, type X, alpha): involved in, IMP PMID:19931571; IMP PMID:25101983; IEA
- Scn11a (sodium channel, voltage-gated, type XI, alpha): involved in, IMP PMID:19931571; IMP PMID:25101983; IMP PMID:25959819; IMP PMID:31534133; 1 more
- Scn9a (sodium channel, voltage-gated, type IX, alpha): involved in, IMP PMID:25101983
- Scrn3 (secernin 3): involved in, IMP PMID:36924917
- Trpv1 (transient receptor potential cation channel, subfamily V, member 1): involved in, IGI with Ano1 PMID:22634729; IMP PMID:22634729

Genes annotated directly: involved in, ISO (7):
- Cxcr4 (C-X-C motif chemokine receptor 4)
- Arrb2 (arrestin, beta 2)
- Cxcl12 (C-X-C motif chemokine ligand 12)
- Tac1 (tachykinin 1)
- Pawr (pro-apoptotic WT1 regulator)
- Tlr4 (toll-like receptor 4)
- Tac4 (tachykinin 4)

Genes annotated directly: involved in, ISO; IEA (5):
- Ntrk1 (neurotrophic tyrosine kinase, receptor, type 1)
- Cartpt (CART prepropeptide)
- Adora1 (adenosine A1 receptor)
- Ntsr1 (neurotensin receptor 1)
- Htr2a (5-hydroxytryptamine (serotonin) receptor 2A)
